Organism: Mus musculus
Source: CellMarker 2.0
Tissue: Retina
Condition: normal

Marker genes (5):
- Bbox1 (gamma-butyrobetaine hydroxylase 1): single-cell sequencing (PMID 30018341)
- Gas1 (growth arrest specific 1): single-cell sequencing (PMID 30018341)
- Lima1 (LIM domain and actin binding 1): single-cell sequencing (PMID 30018341)
- Nfia (nuclear factor I/A): single-cell sequencing (PMID 30018341)
- Plpp3 (phospholipid phosphatase 3): single-cell sequencing (PMID 30018341)

Cell type: Rheaume et al.Nat Commun.28, Retina
Cell Ontology: CL:0000740
Papers: Single cell transcriptome profiling of retinal ganglion cells identifies cellular subtypes. Nature communications 2018 (PMID 30018341)
